Organism: Mus musculus (genes given as human orthologs)
Source: Harmonizome dataset MPO Gene-Phenotype Associations
Set type: phenotype
Association: gene-phenotype associations from phenotyping studies of knockout mice
Measurement: association by various assays depending on phenotype

Genes (9):
TBK1, GADD45A, IL21R, KIT, GALNT1, CPA3, KISS1R, BMAL1, IL4

Set: decreased basophil cell number
lower than average number of basophils as measured by the percent of the total number of leukocytes (Mammalian Phenotype Ontology, MP_0002607)
Link: http://www.informatics.jax.org/searches/Phat.cgi?id=MP:0002607
